Organism: Rattus norvegicus
Source: miEAA, miRWalk Diseases mature

microRNAs (2):
- rno-miR-200c-3p
- rno-miR-335

microRNA set: Neoplasm Metastasis
